# peptide binding

Organism: Saccharomyces cerevisiae S288C
Source: Gene Ontology annotations
Aspect: molecular function
Evidence codes: IDA direct assay

Binding to a peptide, an organic compound comprising two or more amino acids linked by peptide bonds.

Genes annotated directly (1):
- SSE1 (adenyl-nucleotide exchange factor SSE1): enables, IDA PMID:18539149

Identifier: GO:0042277
Parent terms: is a binding
